15260889-TableS2a
Homo sapiens, Harmonizome dataset GeneSigDB Published Gene Signatures

Study: PMID:15260889
Link: http://genesigdb.org/genesigdb/signaturedetail.jsp?signatureId=15260889-TableS2a
Set type: PubMedID
Association: gene-PubMedID associations by PubMedID of publication reporting gene signature
Measurement: association by data aggregation

Genes (376):
MBL2, SLC22A3, CS, H2BC13, CDCA7, PSMA4, NUP153, MRPL16, EDC4, IDH3B, CHAF1A, XRCC3, DDX28, STOML2, CKS1B, RFC3, CCNA2, POFUT1, UTP4, TACC3, PWP1, DNAH11, TSN, DUT, ADA,
SSNA1, SNAPC5, SEPHS2, APRT, SSRP1, GCHFR, MRPS24, ETFA, KCNAB1, FOS, DHFR, USP1, NRXN2, H1-0, POLE3, PAXX, JUNB, MROH1, SET, SEPHS1, TEX30, MVK, CCT6B, PLK4, MRPL48,
HSPD1, ETFB, H2AZ1, ALKBH1, RAD21, ACTL6A, ACOT8, MPHOSPH6, ALG3, TRAP1, STAG2, MRPL38, DNPH1, ZWINT, NUP155, TNNT1, PAICS, SCD, CHAF1B, XPO4, RRM1, CHCHD2, LAGE3, MANBAL, PHKG2,
CKB, POLD2, EIF4A3, ADK, TK1, ERG28, MED16, AHCY, EMD, MCCC2, TFAM, NSUN3, UHRF1, CKMT1B, BUB1B, UBE2C, CDK1, ARL4A, CEP55, PIPSL, KIF23, UBE2S, PMPCA, GMPS, CREG1,
HDGF, SF1, HMGB1, H2BC21, SLC29A2, KIF2C, COASY, PA2G4, LBR, AKR1B1, PSMC4, RABL6, MCM5, PLK1, COQ6, NUSAP1, MDH2, RALY, GRINA, SERPINA1, ETF1, TRIM59, PEX13, HMGB2, TOPBP1,
MCM7, GSS, AURKB, ACAT2, SNRPA, POLD1, BIRC5, KPNA2, RPA3, PROSER1, VAPB, ZNHIT2, EMC8, RFC4, BCL11A, KLHDC7A, USP13, C8orf33, CPS1, DHTKD1, MCM4, CDCA4, TUBG1, LYAR, WASF1,
RUVBL1, ERCC2, NDUFB9, HIBADH, RAE1, CPNE1, PSRC1, DLGAP5, MAGEF1, MOV10, MTHFD2, ETV4, CDCA5, PAK2, MRPS2, PCDH1, RRP1, PCBP1, ADGRG6, PTTG1, TAP2, MRPL1, UBE2D3, HAT1, CXCL6,
NDUFV1, CSTF1, PRDX2, CENPF, ECE2, SLC25A25, RBMX, EZH2, AIP, TPX2, SNRPC, MRPL11, SLC1A5, CTNNAL1, CTNNBL1, PBX3, DONSON, FANCD2, NUTF2, RAB35, RPS5, NCAPG2, RNF135, GLCE, MRE11,
CHTF18, HMGN2, GMNN, SLC25A10, FEN1, DPM2, EEF1E1, SHMT1, ANLN, MMAB, MCCC1, AURKA, ATP5F1B, MAPRE1, ARG2, TRIP13, NCAPD3, NUDT5, CSNK2B, RNF114, FLOT2, NDUFA10, E2F1, CIZ1, PSMA2,
RAD51, CDK2, RPL35, SLC25A1, PEX6, H2AZ2, ACLY, ANP32E, MYBL2, NFIA, PLS1, TIMM50, CHEK1, MYC, TPRN, MCM3, MRPS35, WDR5, VBP1, DTYMK, LRP11, H2AX, DEPDC1, TCAF1, MAD2L1,
IDH3A, RRM2, MCM8, MRPL37, PBK, ZFP1, NDE1, CENPA, DANCR, NTHL1, IFRD2, E2F4, SHMT2, CCT6A3P, TCOF1, ZNF3, BRCA1, LIPE, FANCL, RXRA, BARD1, SAC3D1, SUSD6, PPP6C, KIFC1,
MRPS17, ARPC1B, TRMT6, CKAP2, DOCK11, FLAD1, ODF2, THAP11, IL11RA, TOMM40, MRPL39, VASP, EPB41L4B, H2BC8, PPIH, MAF1, EBP, BCL7B, ZDHHC12, SLC25A11, GPN1, CD47, H2AC25, MZT1, MPL,
MLST8, LMNB2, LACTB2, GTF3C4, PKMYT1, PCNA, MRGBP, HS6ST2, LSM2, CDK4, PGAM5, GPSM2, DEK, H2BC11, TMPO, BCL2L13, NUDT3, ERH, PHF2, CDC25B, CDC6, DIAPH3, NIPSNAP2, NDUFB5, PSPH,
JPT1, TYMS, SDHA, TMEM38B, ADRM1, NEK2, DHCR7, FOXM1, ATAD2, ORC6, DYNC2I2, EXOSC9, CIT, TEAD4, ZWILCH, LDLR, ACD, TOP2A, ADI1, OSER1, DLAT, RUMY2, CASC3, RMI2, CDC123,
SRSF10, TBCD, STK17A, MELK, SNRPA1, RAD23B, DDX10, MRPL41, CEP57, PBX2, CKS2, CDCA3, SLC5A8, FOXK2, MVD, CCNF, SEMA3G, CYC1, CCNB2, UQCRC1, CDCA8, PXMP2, MAPK13, PSMD5, TP53,
USP21
